Gene set: cdk4
Species: Homo sapiens
Database: Harmonizome dataset GeneRIF Biological Term Annotations
Description: cyclin-dependent kinase 4. The protein encoded by this gene is a member of the Ser/Thr protein kinase family. This protein is highly similar to the gene products of S. cerevisiae cdc28 and S. pombe cdc2. It is a catalytic subunit of the protein kinase complex that is important for cell cycle G1 phase progression. The activity of this kinase is restricted to the G1-S phase, which is controlled by the regulatory subunits D-type cyclins and CDK inhibitor p16(INK4a). This kinase was shown to be responsible for the phosphorylation of retinoblastoma gene product (Rb). Mutations in this gene as well as in its related proteins including D-type cyclins, p16(INK4a) and Rb were all found to be associated with tumorigenesis of a variety of cancers. Multiple polyadenylation sites of this gene have been reported. [provided by RefSeq, Jul 2008] (NCBI Entrez Gene Database, 1019)
Set type: biological term
Association: gene-biological term associations from literature-supported statements describing functions of genes
Measurement: association by literature curation

Genes (79):
SKP2, STK38L, PTK2, CDKN2D, EIF3A, PAK1, MIR34A, MIR545, NFATC1, MCM4, DSC3, PITX1, CBX7, CDK2, IGFBP3, FOXO1, KRAS, PPP3R2, AHR, CDK1, MIR206, SIRT1, TFF1, TP53, CDK4,
GLI1, CDK5, DSC2, BTG2, E2F1, MIRLET7C, MCM2, RB1, SMAD2, CDKN2A, RPN2, SOX9, UCHL1, RELA, CDK6, FOXM1, TNFSF10, FOS, SERTAD1, CDC37, PAX3, NFKB1, POU4F2, BRAF, PSMD10,
MIR195, DSC1, ERVW-1, MIR506, IGF1R, HRAS, MYB, CDK7, SSTR2, CDT1, TSPAN31, CDX2, MDM2, HMGA2, TGFBR2, CCND2, EGFR, CCNA1, E2F4, MYC, CDKN1B, CCND3, MCM3, CCND1, CLCN3,
NEK2, MAPK8, CDKN1A, STK38
